dendrite self-avoidance
Danio rerio, Gene Ontology annotations

The process in which dendrites recognize and avoid contact with sister dendrites from the same cell.

Identifier: GO:0070593
Synonyms: dendrite repulsion
Parent terms: is a neuron recognition
Aspect: biological process
Evidence codes: IBA biological aspect of ancestor

Genes annotated directly: involved in, IBA (6):
dscamb, dscaml1, robo4, cntn3a.1, robo3, bsg
